# Neuronal stem cell, Brain

Organism: Mus musculus
Source: CellMarker 2.0
Tissue: Brain
Condition: normal

Marker genes (1):
- Mcm2 (minichromosome maintenance complex component 2): review (PMID 33446881)

Papers: Potential roles of stem cell marker genes in axon regeneration. Experimental & molecular medicine 2021 (PMID 33446881)
